phosphatidylcholine phospholipase C activity
Mus musculus, Gene Ontology annotations

Catalysis of the reaction: a 1,2-diacyl-sn-glycero-3-phosphocholine + H2O = a 1,2-diacyl-sn-glycerol + H+ + phosphocholine.

Identifier: GO:0034480
Synonyms: phosphatidylcholine phospholipase C-type activity; phospholipase C, acting on phosphatidylcholine
Parent terms: is a C-type glycerophospholipase activity
Aspect: molecular function
Evidence codes: IEA electronic annotation; ISO sequence orthology; ISS sequence or structural similarity; TAS traceable author statement

Genes annotated directly (5):
- Plcg2 (phospholipase C, gamma 2): enables, TAS
- Phospho1 (phosphatase, orphan 1): enables, ISS; IEA; ISO
- Sgms1 (sphingomyelin synthase 1): enables, ISS; IEA; ISO
- Sgms2 (sphingomyelin synthase 2): enables, ISS; IEA; ISO
- Smpd1 (sphingomyelin phosphodiesterase 1, acid lysosomal): enables, IEA; ISO
